integrin alphav-beta1 complex
Sus scrofa, Gene Ontology annotations

An integrin complex that comprises one alphav subunit and one beta1 subunit.

Identifier: GO:0034682
Synonyms: alphav-beta1 integrin complex
Parent terms: is a integrin complex
Aspect: cellular component
Evidence codes: IBA biological aspect of ancestor; IEA electronic annotation

Genes annotated directly (2):
- ITGAV (integrin subunit alpha V): part of, IBA; IEA
- ITGB1 (integrin subunit beta 1): part of, IEA
